Organism: Homo sapiens
Source: DisGeNET, all sources
Class: Congenital Abnormality

Score 0.1 to 0.3 (15):
- NOG (noggin)
- BMPR1B (bone morphogenetic protein receptor type 1B)
- FBLN1 (fibulin 1)
- FGFR3 (fibroblast growth factor receptor 3)
- FLNB (filamin B)
- HOXD13 (homeobox D13)
- MYH3 (myosin heavy chain 3)
- PAX3 (paired box 3)
- POR (cytochrome p450 oxidoreductase)
- MAP3K7 (mitogen-activated protein kinase kinase kinase 7)
- GDF5 (growth differentiation factor 5)
- RECQL4 (RecQ like helicase 4)
- RBM8A (RNA binding motif protein 8A)
- CHSY1 (chondroitin sulfate synthase 1)
- SALL4 (spalt like transcription factor 4)

Disease: Carpal synostosis
UMLS: C0431863
